# D-ribose transmembrane transporter activity

Organism: Escherichia coli K-12
Source: Gene Ontology annotations
Aspect: molecular function
Evidence codes: IDA direct assay

Enables the transfer of D-ribose from one side of a membrane to the other. As beta-D-ribofuranose, D-ribose forms the glycose group of all ribonucleosides, ribonucleotides and ribonucleic acids, and also of ribose phosphates, various glycosides, some coenzymes and some forms of vitamin B12.

Genes annotated directly (2):
- rbsA (ribose ABC transporter ATP binding subunit): enables, IDA PMID:6327617
- rbsC (ribose ABC transporter membrane subunit): enables, IDA PMID:6327617

Complexes and other annotated entities (1):
- RbsABC ribose ABC transporter: enables, IDA PMID:25533465

Identifier: GO:0015591
Parent terms: is a pentose transmembrane transporter activity
Child terms with annotated genes: ABC-type D-ribose transporter activity (1)
